Organism: Homo sapiens
Source: TransmiR v3, ChIP-seq

Level 1: binding at a predicted promoter (10):
hsa-mir-10397, hsa-mir-10522, hsa-mir-12133, hsa-mir-12136, hsa-mir-3143, hsa-mir-3188, hsa-mir-3190, hsa-mir-4530, hsa-mir-5087, hsa-mir-6077

Level 2: binding at a promoter supported by high-throughput data (13):
hsa-mir-5009 hsa-mir-5094 hsa-mir-324 hsa-mir-2116 hsa-mir-1226 hsa-mir-320a hsa-mir-6775 hsa-mir-612 hsa-mir-4263 hsa-mir-579 hsa-mir-614 hsa-mir-636 hsa-mir-4485

Transcription factor: CDK6 (cyclin dependent kinase 6)
